Compound: PF-670462
Species: Homo sapiens
Database: DGIdb

Targets (4):
- CSNK1D (casein kinase 1 delta): inhibitor; GuideToPharmacology
- CSNK1E (casein kinase 1 epsilon): inhibitor; GuideToPharmacology
- EGFR (epidermal growth factor receptor): inhibitor; GuideToPharmacology
- MAPK14 (mitogen-activated protein kinase 14): inhibitor; GuideToPharmacology
